Organism: Homo sapiens
Source: Harmonizome dataset InterPro Predicted Protein Domain Annotations
Set type: protein domain
Association: protein-protein domain associations by sequence similarity to domain signatures
Measurement: association by computational motif search

Genes (11):
FAU UBC RPS27A ISG15 UBD ZFAND4 UBB UBL4A NEDD8 UBA52 UBTD1

Gene list: Ubiquitin
Link: https://www.ebi.ac.uk/interpro/entry/IPR019956
